# phospholipase activity (GO:0004620)

Organism: Caenorhabditis elegans
Source: WormEnrichr library GO Molecular Function AutoRIF
Set type: genes linked to the term through PubMed papers that mention both

Genes (35):
let-23, itr-1, nape-1, C07E3.9, gtl-1, daf-2, lin-3, acl-9, pdhk-2, pld-1, egl-8, gar-3, nape-2, npr-5, plc-3, bus-18, lin-45, nca-2, unc-77, nhr-49, frm-1, cup-4, F46C5.9, egl-30, glp-4,
gon-2, acl-8, ipla-1, vig-1, kqt-3, daf-16, let-60, sek-1, flp-18, ajm-1
